FOXG1-AS1
Homo sapiens, Enrichr library lncHUB lncRNA Co-Expression

Set type: genes whose expression correlates most with the named gene across public RNA-seq samples
Resource: https://amp.pharm.mssm.edu/lnchub/

Genes (100):
ADGRB3 ADGRL3 AMER2 APBA2 APC2 ASIC1 ASTN1 ATAT1 ATP1B2 B3GAT1 BAALC C2orf80 CACNG7 CASTOR3P CDH10 CERS1 CLIP2 CSPG5 CTNND2 DCLK2 DENND5A DNAJC18 DTNA FAM131B FAM168A
FAM181B FEZ1 FMN2 FOXG1 GAREM2 GDF1 GFAP GPM6A GPM6B GRIA3 GRIK4 HEPACAM HEPN1 IQCJ-SCHIP1 KCNIP1 KCNJ10 LHFPL3 LRRTM3 MAP2 MIR9-1HG MLC1 MTSS2 NIM1K NLGN3 NOVA1
NRXN1 NRXN2 NTRK3 PCDHGA1 PCDHGA10 PCDHGA11 PCDHGA12 PCDHGA2 PCDHGA3 PCDHGA4 PCDHGA5 PCDHGA6 PCDHGA7 PCDHGA8 PCDHGA9 PCDHGB1 PCDHGB2 PCDHGB3 PCDHGB4 PCDHGB5 PCDHGB6 PCDHGB7 PCDHGC3 PCDHGC4 PCDHGC5
PCYT1B PEA15 POU3F2 PPP2R2B PTPRZ1 PURG QKI RASSF2 RFTN2 RFX4 RND2 SCD5 SCHIP1 SLAIN1 SLC1A3 SLC35F1 SLITRK2 SNTG1 SYT11 TMOD2 TRIM9 TUBB2B VXN WSCD1 ZDHHC22
